# organelle outer membrane

Organism: Rattus norvegicus
Source: Gene Ontology annotations
Aspect: cellular component
Evidence codes: IDA direct assay

The outer, i.e. cytoplasm-facing in a cellular organelle, lipid bilayer of an organelle envelope.

Genes annotated directly (1):
- Agtr1a (angiotensin II receptor, type 1a): located in, IDA PMID:15590154

Further genes annotated to more specific terms (246):
AABR07001519.1 AABR07051831.1 Abcb6 Acacb Acsl1 Acsl3 Acsl4 Acsl5 Acsl6 Agpat4 Aifm2 Akap1 Angel1 Armc1 Armc10 Armc12 Armcx1 Armcx2 Armcx3 Armcx6 Asl Ass1 Atad1 Atf2 Bad
Bak1 Bax Bcl2 Bcl2a1 Bcl2l1 Bcl2l10 Bcl2l2 Becn1 Bid Bnip1 Bnip3 Bnip3l Bok C8h11orf65 Capn10 Ccdc127 Chdh Cisd1 Cisd2 Clic4 Clmn Cnp Cnr1 Coasy Cox14
Cpt1a Cpt1b Cptp Cyb5b Cyb5r3 Dao Dele1 Dhcr7 Dmd Dmpk Dnajc11 Dnm1l Emd Eno1 ENSRNOG00000064148 ENSRNOG00000066670 Epha4 Exd2 Fbxl4 Fis1 Foxo3 Fundc1 Fundc2 Fundc2b Gck
Gdap1 Ghrhr Gja1 Gk Gk2 Gpam Gpat2 Gpr35 Grk2 Gykl1 Hadhb Hax1 Hk1 Hk2 Hk3 Hkdc1 Itpr3 Itprip Kash5 Kmo Letmd1 Lpin1 Lrpprc Lrrk2 Ltc4s
Maoa Maob Mapkap1 Marchf5 Mavs Mcl1 Mff Mfn1 Mfn2 Mgarp Mgst1 Mgst3 Mgst3l1 Mief1 Mief2 Miga1 Miga2 Mims2 Misfa Mlxip Moap1 Msto1 Mt3 Mtarc2 Mtch1
Mtch2 Mtfr1l Mtor Mtx1 Mtx2 Mtx3 Mul1 Myo19 Myoc Nav3 Neu4 Nipsnap2 Nlrx1 Nme1 Nme3 Nme4 Nos1 Nucb2 Nutf2 Nutf2l1 Opa1 Pde2a Pebp1 Pgam5 Pgrmc1
Phb1 Phb2 Pi4kb Pigbos1 Pink1 Pla2g2a Pld6 Plec Ppp1cc Ppp1r15a Ppp2r2b Pptc7 Prkn Prnp Psen1 Ptgs2 Ptrh2 Qtrt1 Qtrt2 Rab11fip3 Rab11fip5 Retsat Rhot1 Rhot2 Rmdn3
Rnf135 Rnf185 Rps6kb1 Rsad2 Rtn4ip1 Samm50 Sarm1 Serac1 Sfxn2 Sh3glb1 Sigmar1 Slc11a2 Slc22a3 Slc25a4 Slc25a46 Slc25a47 Slc44a1 Slc44a2 Slc8a3 Smim26 Smpd4 Snca Snn Sox10 Spart
Spata18 Spata19 Spire1 Star Stard7 Sting1 Stmp1 Syne1 Syne2 Syne3 Syne4 Synj2bp Tafazzin Tigar Tmem109 Tmem53 Tomm20 Tomm20l Tomm22 Tomm34 Tomm40 Tomm40l Tomm7 Tomm70 Trabd
Traf3ip3 Trappc2 Trim14 Tspo Tspo2 Uba52l1 Ubb Ubc Ufl1 Ugt2b34l1 Usp30 Vamp1 Vat1 Vdac1 Vdac2 Vdac3 Vps13a Vps13c Vps13d Wasf1 Znfx1

Identifier: GO:0031968
Parent terms: is a outer membrane; is a bounding membrane of organelle; part of organelle envelope
Child terms with annotated genes: nuclear outer membrane (33); mitochondrial outer membrane (216)
